# MOS (MOS proto-oncogene, serine/threonine kinase)

Organism: Homo sapiens
Source: KEA3, prePPI library
Content: binding partners predicted by PrePPI

Interacting proteins (255):
MAPK1, CAMKK1, LIMK1, MAP3K10, HIPK4, ROCK2, LATS1, STUB1, GUCY2D, KDR, TAOK1, CSNK1E, JAK2, KRT13, SGK2, CALCOCO2, IRAK1, ERN2, PRKAR2B, TSSK3, GRK1, CDK5R2, CDKL1, GFAP, MAP3K3,
EPHA7, ROCK1, PRKACB, PTK2, TXK, LZTS2, CHEK1, RPS6KA2, TRAF1, MAP3K7, MYO3B, PRKCZ, PRKACG, CAMKK2, DMPK, WNK2, PDGFRB, TEK, TRIB3, MYOD1, STK26, PRKAR1B, ALK, KALRN, AURKC,
LATS2, PTK6, GRK2, CAMKV, MAP3K8, RET, GSK3B, MAP3K2, TSSK6, AKT1, CCDC33, HSP90AA1, CCNF, CDC42BPA, PRKCI, RYK, CDC37, HOMER3, PAK6, ROS1, MAP3K11, PRKD1, MAST1, CBY2, BRAF,
CAMK2A, MAPK11, TTBK1, CCNDBP1, HECW2, EPHB2, MAP3K14, DAPK1, PRKCQ, PLK5, PKN3, MARK4, CAMK2B, BRSK2, POMK, TEC, MERTK, PRKCB, NTRK3, MAPKAPK5, EGFR, ABL1, PRKACA, MAPK15, MATK,
GRK7, AURKA, CCDC136, MAP4K2, BRSK1, CCND1, FGFR4, DYDC1, KIFC3, CDC42BPG, PLK1, PRKCA, CAMK1, RPS6KB2, PDPK1, EPHA10, FKBPL, CAMK2G, STK25, EPHA8, TRIM27, ANKK1, PRKCE, SFN, PKMYT1,
CSNK2A1, JAK1, MLF1, CCNP, HCK, PHKG2, KRT15, HSP90AB1, BAG2, ERBB3, AMHR2, MAP3K4, ERBB2, RPS6KA4, PAK4, FYN, YES1, FGFR1, IGF1R, CLUH, ATRIP, MAPK4, CACYBP, RPS6KB1, BIRC6,
STK11, MARK2, KRT40, MAP2K7, SRMS, PPP2R5A, EPHA2, PSKH1, LYN, ACVR2A, PHKG1, NUDC, PTK2B, PRKAA1, DAPK2, BLK, BORCS6, ROR2, YWHAE, SYK, MYLK, PRKCD, PKN1, CCNA2, INSRR,
AKT3, MID2, CDK9, PAK5, PDGFRA, CSNK2A3, CDK1, LMTK1, BMX, LIMK2, GRK5, LCK, EPHA4, FKBP5, ACTN2, PAK1, BTK, GUCY2F, STK32B, CCNB1, STKLD1, MAPK8, TSSK2, USHBP1, NTRK1,
PRKCG, SEC24C, PAK2, NUDCD3, LTK, FES, CCDC102B, PPP2R5E, DCLK2, KSR1, AXL, MTMR9, FGFR3, ITK, PRKAR2A, JAK3, SRC, MAPK6, BMPR2, CDK5R1, ERBB4, ABL2, COBL, STK32C, INSR,
NKD2, SGK3, MAST4, CDK2, MAP4K1, MUSK, TSSK1B, PLK3, CCND3, RND2, SSX2IP, TNK2, EPHA1, DDR2, TEX14, PSKH2, NYAP1, EPHB1, CSNK1G1, ZAP70, RPS6KA1, BCR, DAPK3, SBK1, SPEG,
GSK3A, GOLGA2, FGFR2, TIE1, RAF1
